Organism: Drosophila melanogaster
Source: FlyBase phenotype annotations (phenotypic class, or the anatomical structure affected)

Genes whose perturbation gives this phenotype (1):
- Src64B (Src oncogene at 64B): Src64B<PI> PMID:14608664

Phenotype: beta-lobe
